Organism: Homo sapiens
Source: miEAA, GO Annotations indirect mature

microRNAs (415):
hsa-miR-199a-3p, hsa-miR-1255a, hsa-miR-17-5p, hsa-miR-6791-3p, hsa-miR-146a-5p, hsa-miR-548ba, hsa-miR-212-5p, hsa-miR-4743-5p, hsa-miR-25-5p, hsa-miR-4781-5p, hsa-miR-519a-3p, hsa-miR-6516-5p, hsa-miR-3924, hsa-miR-4641, hsa-miR-449b-3p, hsa-miR-149-3p, hsa-miR-6749-3p, hsa-miR-6864-5p, hsa-miR-3187-3p, hsa-miR-143-3p, hsa-let-7d-5p, hsa-miR-4266, hsa-miR-616-5p, hsa-miR-548n, hsa-miR-6787-5p,
hsa-miR-624-3p, hsa-miR-4757-3p, hsa-miR-4796-3p, hsa-miR-4537, hsa-miR-4474-5p, hsa-miR-4296, hsa-miR-372-5p, hsa-miR-6072, hsa-miR-4511, hsa-miR-6866-5p, hsa-miR-548az-5p, hsa-miR-3129-3p, hsa-miR-128-2-5p, hsa-miR-6878-3p, hsa-miR-519c-3p, hsa-miR-4769-5p, hsa-miR-6778-3p, hsa-miR-943, hsa-miR-18a-3p, hsa-miR-296-3p, hsa-miR-8064, hsa-miR-7705, hsa-miR-3938, hsa-miR-8060, hsa-miR-6721-5p,
hsa-miR-519d-5p, hsa-miR-450a-1-3p, hsa-miR-619-5p, hsa-miR-4496, hsa-miR-6790-3p, hsa-miR-20b-5p, hsa-miR-6799-5p, hsa-miR-147b-3p, hsa-miR-6086, hsa-miR-411-5p, hsa-miR-371b-5p, hsa-miR-4664-5p, hsa-miR-744-5p, hsa-miR-4695-3p, hsa-miR-5587-5p, hsa-miR-145-5p, hsa-miR-6858-3p, hsa-miR-1295b-5p, hsa-miR-6759-5p, hsa-miR-19b-3p, hsa-miR-136-5p, hsa-miR-1179, hsa-miR-6787-3p, hsa-let-7a-5p, hsa-miR-6891-3p,
hsa-miR-5583-5p, hsa-miR-5002-3p, hsa-miR-4500, hsa-miR-6512-3p, hsa-miR-6088, hsa-miR-513a-3p, hsa-miR-4635, hsa-miR-6893-5p, hsa-miR-329-3p, hsa-miR-5692a, hsa-miR-6878-5p, hsa-miR-650, hsa-miR-1270, hsa-miR-6812-3p, hsa-miR-3666, hsa-miR-4786-3p, hsa-miR-513c-3p, hsa-miR-6833-3p, hsa-miR-519b-3p, hsa-miR-4655-3p, hsa-miR-3609, hsa-miR-29c-3p, hsa-miR-124-3p, hsa-miR-5696, hsa-miR-6758-3p,
hsa-miR-3665, hsa-miR-548m, hsa-miR-6742-5p, hsa-miR-134-5p, hsa-miR-3118, hsa-miR-30a-3p, hsa-miR-3613-3p, hsa-miR-1233-3p, hsa-miR-153-5p, hsa-miR-6778-5p, hsa-miR-150-5p, hsa-miR-6131, hsa-miR-873-5p, hsa-miR-587, hsa-miR-599, hsa-miR-4251, hsa-miR-670-3p, hsa-miR-6812-5p, hsa-miR-125a-3p, hsa-miR-3132, hsa-miR-25-3p, hsa-miR-3689a-3p, hsa-miR-3934-5p, hsa-miR-30e-3p, hsa-miR-369-3p,
hsa-miR-194-3p, hsa-miR-18a-5p, hsa-miR-1252-3p, hsa-miR-3675-3p, hsa-miR-4770, hsa-let-7g-5p, hsa-miR-1301-3p, hsa-miR-202-3p, hsa-miR-23a-3p, hsa-miR-4435, hsa-miR-1233-5p, hsa-miR-6771-3p, hsa-miR-4775, hsa-miR-4735-3p, hsa-miR-4790-3p, hsa-miR-8485, hsa-miR-374a-5p, hsa-miR-193b-5p, hsa-miR-6794-5p, hsa-miR-18b-5p, hsa-miR-6829-3p, hsa-miR-106a-5p, hsa-miR-658, hsa-miR-5692c, hsa-miR-548c-3p,
hsa-miR-548s, hsa-miR-4791, hsa-miR-3646, hsa-miR-625-5p, hsa-miR-548ah-5p, hsa-miR-6770-5p, hsa-miR-4322, hsa-miR-4736, hsa-miR-6126, hsa-miR-299-3p, hsa-miR-4795-5p, hsa-miR-4680-5p, hsa-miR-328-3p, hsa-miR-588, hsa-miR-3188, hsa-miR-936, hsa-let-7e-5p, hsa-miR-648, hsa-miR-4701-5p, hsa-miR-3133, hsa-miR-3165, hsa-miR-3606-3p, hsa-miR-7153-3p, hsa-miR-8085, hsa-miR-519d-3p,
hsa-miR-5693, hsa-miR-16-5p, hsa-miR-4529-3p, hsa-miR-153-3p, hsa-miR-664b-3p, hsa-miR-98-5p, hsa-miR-8080, hsa-miR-6803-3p, hsa-miR-6849-3p, hsa-miR-4521, hsa-miR-4800-5p, hsa-miR-1225-3p, hsa-miR-379-5p, hsa-miR-3689b-3p, hsa-miR-4695-5p, hsa-miR-6807-5p, hsa-miR-4648, hsa-miR-6506-5p, hsa-miR-5192, hsa-miR-21-5p, hsa-miR-4267, hsa-miR-146b-5p, hsa-miR-590-3p, hsa-miR-378a-5p, hsa-miR-6515-3p,
hsa-miR-6747-5p, hsa-miR-4779, hsa-miR-5193, hsa-miR-4651, hsa-miR-23b-3p, hsa-miR-222-5p, hsa-miR-3201, hsa-miR-20a-5p, hsa-miR-100-5p, hsa-miR-29b-3p, hsa-miR-940, hsa-miR-92a-3p, hsa-miR-4284, hsa-miR-6821-3p, hsa-miR-6785-5p, hsa-miR-484, hsa-miR-4740-3p, hsa-miR-3913-5p, hsa-miR-608, hsa-miR-663a, hsa-miR-3663-5p, hsa-miR-4738-5p, hsa-miR-4529-5p, hsa-miR-640, hsa-miR-4539,
hsa-miR-4671-5p, hsa-miR-3928-5p, hsa-miR-1972, hsa-miR-620, hsa-miR-133a-3p, hsa-miR-371a-5p, hsa-miR-6513-5p, hsa-miR-4772-3p, hsa-miR-887-5p, hsa-miR-6873-3p, hsa-miR-4295, hsa-miR-559, hsa-miR-4738-3p, hsa-miR-4676-3p, hsa-miR-4757-5p, hsa-miR-6737-5p, hsa-miR-4458, hsa-miR-7153-5p, hsa-miR-3612, hsa-miR-373-5p, hsa-miR-3911, hsa-miR-619-3p, hsa-miR-3916, hsa-miR-1277-5p, hsa-miR-4722-5p,
hsa-miR-5195-5p, hsa-miR-335-5p, hsa-miR-6816-3p, hsa-miR-205-5p, hsa-miR-579-3p, hsa-miR-4726-3p, hsa-miR-6796-5p, hsa-miR-210-3p, hsa-miR-5579-5p, hsa-miR-301b-3p, hsa-miR-3140-3p, hsa-miR-4654, hsa-miR-8056, hsa-miR-1298-5p, hsa-miR-24-1-5p, hsa-miR-6720-5p, hsa-miR-1255b-5p, hsa-miR-224-3p, hsa-miR-6835-5p, hsa-let-7b-5p, hsa-miR-34c-5p, hsa-miR-6744-5p, hsa-let-7f-5p, hsa-miR-1912-3p, hsa-miR-454-3p,
hsa-miR-6507-3p, hsa-miR-203b-3p, hsa-miR-128-1-5p, hsa-miR-4265, hsa-miR-193b-3p, hsa-miR-26b-5p, hsa-miR-6788-5p, hsa-miR-29a-3p, hsa-miR-506-3p, hsa-miR-3529-5p, hsa-miR-4650-5p, hsa-miR-103b, hsa-miR-1224-3p, hsa-miR-4327, hsa-miR-452-5p, hsa-miR-190a-3p, hsa-miR-6859-5p, hsa-miR-589-5p, hsa-miR-3138, hsa-miR-127-5p, hsa-miR-8071, hsa-miR-892c-3p, hsa-miR-6781-5p, hsa-miR-4302, hsa-miR-197-5p,
hsa-miR-7977, hsa-miR-6780a-5p, hsa-miR-4716-3p, hsa-miR-4773, hsa-miR-6731-5p, hsa-miR-942-5p, hsa-miR-1193, hsa-miR-6813-3p, hsa-miR-548at-5p, hsa-miR-941, hsa-let-7i-5p, hsa-miR-2681-5p, hsa-miR-651-3p, hsa-miR-490-3p, hsa-miR-1304-3p, hsa-miR-7158-3p, hsa-miR-30b-3p, hsa-miR-4306, hsa-miR-3122, hsa-miR-130b-3p, hsa-miR-6502-3p, hsa-miR-6741-3p, hsa-miR-455-3p, hsa-miR-935, hsa-miR-6801-5p,
hsa-miR-130a-3p, hsa-miR-101-3p, hsa-miR-4638-5p, hsa-miR-1827, hsa-miR-30c-1-3p, hsa-miR-548ag, hsa-miR-106b-5p, hsa-miR-4446-3p, hsa-let-7c-5p, hsa-miR-8066, hsa-miR-93-5p, hsa-miR-548ai, hsa-miR-301a-3p, hsa-miR-4694-3p, hsa-miR-6808-5p, hsa-miR-3194-5p, hsa-miR-377-5p, hsa-miR-6744-3p, hsa-miR-3125, hsa-miR-1238-3p, hsa-miR-1285-5p, hsa-miR-545-5p, hsa-miR-370-5p, hsa-miR-7-5p, hsa-miR-6779-5p,
hsa-miR-1250-3p, hsa-miR-6883-5p, hsa-miR-4768-5p, hsa-miR-1273h-5p, hsa-miR-3161, hsa-miR-4520-2-3p, hsa-miR-6806-3p, hsa-miR-4728-5p, hsa-miR-570-5p, hsa-miR-203a-3p, hsa-miR-4276, hsa-miR-3662, hsa-miR-873-3p, hsa-miR-19a-3p, hsa-miR-26a-5p, hsa-miR-6890-3p, hsa-miR-142-5p, hsa-miR-4536-5p, hsa-miR-642a-5p, hsa-miR-185-5p, hsa-miR-1252-5p, hsa-miR-3129-5p, hsa-miR-4768-3p, hsa-miR-764, hsa-miR-4668-5p,
hsa-miR-4656, hsa-miR-4787-5p, hsa-miR-548t-5p, hsa-miR-5692b, hsa-miR-30c-2-3p, hsa-miR-6836-3p, hsa-miR-500b-3p, hsa-miR-3919, hsa-miR-6819-5p, hsa-miR-551b-5p, hsa-miR-4644, hsa-miR-6853-3p, hsa-miR-342-5p, hsa-miR-1307-3p, hsa-miR-3689c, hsa-miR-34b-3p, hsa-miR-199b-3p, hsa-miR-6815-3p, hsa-miR-580-3p, hsa-miR-6134, hsa-miR-6499-3p, hsa-miR-22-3p, hsa-miR-5590-3p, hsa-miR-6880-5p, hsa-miR-6082,
hsa-miR-526b-3p, hsa-miR-1908-5p, hsa-miR-522-3p, hsa-miR-4762-5p, hsa-miR-31-5p, hsa-miR-4684-5p, hsa-miR-30d-3p, hsa-miR-148b-3p, hsa-miR-374b-5p, hsa-miR-500a-3p, hsa-miR-362-3p, hsa-miR-5011-5p, hsa-miR-125b-5p, hsa-miR-7106-5p, hsa-miR-122-5p

microRNA set: ferrous iron binding (GO:0008198)
